# microtubule organizing center

Organism: Arabidopsis thaliana
Source: Gene Ontology annotations
Aspect: cellular component
Evidence codes: IBA biological aspect of ancestor; IDA direct assay; IEA electronic annotation

An intracellular structure that can catalyze gamma-tubulin-dependent microtubule nucleation and that can anchor microtubules by interacting with their minus ends, plus ends or sides.

Genes annotated directly (2):
- EB1B (end binding protein 1B): is active in, IBA | located in, IDA PMID:14557818; IEA
- EB1a (microtubule end binding protein EB1A): is active in, IBA | located in, IDA PMID:14557818; IEA

Genes annotated directly: is active in, IBA (4):
AUG3 EB1C EDA34 RAD51D

Genes annotated directly: located in, IEA (14):
AT1G20570 AT3G43610 AT5G17410 BUBR1 emb1427 GCP2 GCP4 GIP1 GIP2 MAPKKK6 MAPKKK7 NEDD1 SPC98 TUBG1

Further genes annotated to more specific terms (6):
DWA3, AT3G57910, CEN2, AT1G11160, AT5G08390, AT5G23430

Identifier: GO:0005815
Synonyms: microtubule organising centre; MTOC
Parent terms: is a cellular anatomical structure; part of microtubule cytoskeleton
Child terms with annotated genes: gamma-tubulin complex (9); centrosome (1); centriole (1); katanin complex (4); interphase microtubule organizing center (2)
